Compound: 3',4'-DIHYDROXYFLAVONE
Species: Homo sapiens
Database: DGIdb

Targets (11):
- ALDH1A1 (aldehyde dehydrogenase 1 family member A1): DTC
- ALOX15 (arachidonate 15-lipoxygenase): DTC
- CYP3A4 (cytochrome P450 family 3 subfamily A member 4): DTC
- HPGD (15-hydroxyprostaglandin dehydrogenase): DTC
- HSD17B10 (hydroxysteroid 17-beta dehydrogenase 10): DTC
- KDM4E (lysine demethylase 4E): DTC
- MAPK1 (mitogen-activated protein kinase 1): DTC
- MAPT (microtubule associated protein tau): DTC
- POLK (DNA polymerase kappa): DTC
- SMN1 (survival of motor neuron 1, telomeric): DTC
- SMN2 (survival of motor neuron 2, centromeric): DTC
